# larval abdominal 4 posterior commissure

Organism: Drosophila melanogaster
Source: FlyBase phenotype annotations (phenotypic class, or the anatomical structure affected)

Any larval abdominal posterior commissure (FBbt:00001125) that is part of some larval abdominal 4 neuromere (FBbt:00111036).

Genes whose perturbation gives this phenotype (1):
- pnt (pointed): pnt<Δ56> PMID:8244007; pnt<Δ18> PMID:8244007

Identifier: FBbt:00001129
Parent terms: is a larval abdominal posterior commissure; part of larval abdominal 4 neuromere
